mitotic recombination-dependent replication fork processing
Aspergillus nidulans FGSC A4, Gene Ontology annotations

Replication fork processing that includes recombination between DNA near the arrested fork and homologous sequences. Proteins involved in homologous recombination are required for replication restart.

Identifier: GO:1990426
Synonyms: homologous recombination-dependent replication fork processing; mitotic recombination involved in collapsed replication fork processing; mitotic recombination involved in recovery from replication fork arrest; mitotic recombination involved in recovery from replication fork stalling
Parent terms: is a replication fork processing; is a mitotic DNA replication maintenance of fidelity
Aspect: biological process
Evidence codes: IEA electronic annotation

Genes annotated directly (2):
- ANIA_01237 (recombinase RAD51): involved in, IEA
- ANIA_03619 (MRX complex DNA-binding subunit): involved in, IEA
